Organism: Homo sapiens
Source: Gene Ontology annotations
Aspect: biological process
Evidence codes: IMP mutant phenotype

Genes annotated directly (1):
- RAB27A (RAB27A, member RAS oncogene family): involved in, IMP PMID:23092844

Further genes annotated to more specific terms (32):
- CHMP1A
- CHMP1B
- CHMP2A
- CHMP2B
- CHMP3
- CHMP4A
- CHMP4B
- CHMP4C
- CHMP5
- CHMP6
- CHMP7
- HGS (hepatocyte growth factor-regulated tyrosine kinase substrate)
- IST1 (IST1 factor associated with ESCRT-III)
- MVB12A
- MVB12B
- PDCD6IP (programmed cell death 6 interacting protein)
- RAB11A (RAB11A, member RAS oncogene family)
- SNF8 (SNF8 subunit of ESCRT-II)
- STAM (signal transducing adaptor molecule)
- STAM2 (signal transducing adaptor molecule 2)
- TSG101 (tumor susceptibility 101)
- UBAP1 (ubiquitin associated protein 1)
- VPS25 (vacuolar protein sorting 25 homolog)
- VPS28 (VPS28 subunit of ESCRT-I)
- VPS36 (vacuolar protein sorting 36 homolog)
- VPS37A (VPS37A subunit of ESCRT-I)
- VPS37B (VPS37B subunit of ESCRT-I)
- VPS37C (VPS37C subunit of ESCRT-I)
- VPS37D (VPS37D subunit of ESCRT-I)
- VPS4A (vacuolar protein sorting 4 homolog A)
- VPS4B (vacuolar protein sorting 4 homolog B)
- VTA1 (vesicle trafficking 1)

GO term: multivesicular body organization
A process that is carried out at the cellular level which results in the assembly, arrangement of constituent parts, or disassembly of a multivesicular body. A multivesicular body is a type of late endosome in which regions of the limiting endosomal membrane invaginate to form internal vesicles; membrane proteins that enter the internal vesicles are sequestered from the cytoplasm.
Identifier: GO:0036257
Synonyms: MVB organization
Parent terms: is a endosome organization
Child terms with annotated genes: multivesicular body assembly (32)
